Gene set: mis-12
Species: Caenorhabditis elegans
Database: WormEnrichr library PPI Hubs BioGRID 2018
Set type: interaction partners of the named gene

Genes (9):
mis-12, knl-1, ndc-80, kbp-2, knl-3, kbp-5, him-10, kbp-4, hcp-4
